Set: PMC4936004 F4
Species: Homo sapiens
Database: Enrichr library PFOCR Pathways 2023
Study: PMC4936004
Set type: genes read from a pathway figure of a published paper
Resource: https://pfocr.wikipathways.org/

Genes (13):
- BCL10 (BCL10 immune signaling adaptor)
- CBL (Cbl proto-oncogene)
- CD28 (CD28 molecule)
- CD38 (CD38 molecule)
- CD48 (CD48 molecule)
- CDK4 (cyclin dependent kinase 4)
- CTLA4 (cytotoxic T-lymphocyte associated protein 4)
- FYN (FYN proto-oncogene, Src family tyrosine kinase)
- GRB2 (growth factor receptor bound protein 2)
- ICOS (inducible T cell costimulator)
- ITK (IL2 inducible T cell kinase)
- LAT (linker for activation of T cells)
- LCK (LCK proto-oncogene, Src family tyrosine kinase)
